# Cavitary Optic Disc Anomalies

Organism: Rattus norvegicus
Source: Rat Genome Database disease ontology annotations
Evidence codes: ISO sequence orthology

Genes annotated directly (1):
- Mmp19 (matrix metallopeptidase 19): ISO from CTD; ISO from ClinVar; ISO from OMIM

Identifier: DOID:9009011
Synonyms: CODA; MMP19-related condition
Parent terms: is a Hereditary Eye Diseases
